Disease: progressive myoclonus epilepsy 1A
Species: Xenopus tropicalis
Database: Alliance of Genome Resources disease annotations
Description: An Unverricht-Lundborg syndrome that has material basis in homozygous or compound heterozygous in the CSTB gene on chromosome 21q22.3.
Identifier: DOID:0111452
Synonyms: EPM1A
Parent terms: is a autosomal recessive disease; is a Unverricht-Lundborg syndrome
Evidence codes: IEA electronic annotation

Associated genes (1):
- cstb (cystatin B): implicated via orthology, IEA based on CSTB (Hsa)
